# mitochondrial DNA depletion syndrome 20

Organism: Xenopus laevis
Source: Alliance of Genome Resources disease annotations
Evidence codes: IEA electronic annotation

A mitochondrial DNA depletion syndrome characterized by variable neurogastrointestinal encephalopathy including severe gastrointestinal dysmotility, neurogenic bladder, muscle weakness and atrophy, headaches, stroke-like episodes, seizures, pyramidal signs, and learning difficulties or cognitive decline that has material basis in compound heterozygous mutation in the LIG3 gene on chromosome 17q12.

Associated genes (1):
- lig3.L (ligase III, DNA, ATP-dependent L homeolog): implicated via orthology, IEA based on LIG3 (Hsa)

Identifier: DOID:0070451
Synonyms: LIG3-RELATED CONDITION; mitochondrial DNA depletion syndrome 20 (MNGIE type); mitochondrial neurogastrointestinal encephalomyopathy syndrome, LIG3-related; MTDPS20
Parent terms: is a autosomal recessive disease; is a mitochondrial DNA depletion syndrome; is a Mitochondrial DNA Depletion Syndrome, MNGIE Type
